acetylcholine catabolic process
Rattus norvegicus, Gene Ontology annotations

The chemical reactions and pathways resulting in the breakdown of acetylcholine, the acetic acid ester of the organic base choline.

Identifier: GO:0006581
Synonyms: acetylcholine breakdown; acetylcholine catabolism; acetylcholine degradation
Parent terms: is a acetylcholine metabolic process; is a catabolic process
Aspect: biological process
Evidence codes: IBA biological aspect of ancestor; IDA direct assay; ISO sequence orthology

Genes annotated directly (2):
- Ache (acetylcholinesterase): acts upstream of or within, ISO | involved in, IDA PMID:126256; IDA PMID:14646156; IDA PMID:16052514; IDA PMID:2731551; 7 more
- Bche (butyrylcholinesterase): involved in, IBA
